Organism: Canis lupus familiaris
Source: Gene Ontology annotations
Aspect: molecular function
Evidence codes: IEA electronic annotation

Genes annotated directly (1):
- NOCT (nocturnin): enables, IEA

GO term: NADP phosphatase activity
Catalysis of the reaction: H2O + NADP+ = NAD+ + phosphate.
Identifier: GO:0019178
Parent terms: is a phosphatase activity
